GO term: ATP-dependent protein folding chaperone
Species: Bos taurus
Database: Gene Ontology annotations
Description: Binding to a protein or a protein-containing complex to assist the protein folding process, driven by ATP hydrolysis.
Identifier: GO:0140662
Parent terms: is a protein folding chaperone; is a ATP-dependent activity
Aspect: molecular function
Evidence codes: IEA electronic annotation; ISS sequence or structural similarity

Genes annotated directly (1):
- LONP1 (lon peptidase 1, mitochondrial): enables, IEA; ISS (part of 'de novo' protein folding)

Genes annotated directly: enables, IEA (21):
- A0A3Q1LTQ4
- CCT2 (chaperonin containing TCP1 subunit 2)
- CCT3 (chaperonin containing TCP1 subunit 3)
- CCT4 (chaperonin containing TCP1 subunit 4)
- CCT5 (chaperonin containing TCP1 subunit 5)
- CCT6A (chaperonin containing TCP1 subunit 6A)
- CCT6B (chaperonin containing TCP1 subunit 6B)
- CCT7 (chaperonin containing TCP1 subunit 7)
- CCT8 (chaperonin containing TCP1 subunit 8)
- CLPX (caseinolytic mitochondrial matrix peptidase chaperone subunit X)
- DNAJA3 (DnaJ heat shock protein family (Hsp40) member A3)
- F1MY24
- G3N2V5
- G3X861
- HSP90AA1 (heat shock protein 90 alpha family class A member 1)
- HSP90AB1 (heat shock protein 90 alpha family class B member 1)
- HSP90B1 (heat shock protein 90 beta family member 1)
- HSPD1 (heat shock protein family D (Hsp60) member 1)
- TCP1 (t-complex 1)
- TOR1A (torsin family 1 member A)
- TRAP1 (TNF receptor associated protein 1)
